Organism: Homo sapiens
Source: miEAA, miRTarBase mature

microRNAs (1):
hsa-miR-124-3p

microRNA set: MMP19
